CTD Gene-Chemical Interactions
Organism: Homo sapiens
Source: Harmonizome
Chemical-gene interactions curated from literature

undecanoic acid: ADH5
  A straight-chain, eleven-carbon saturated medium-chain fatty acid found in body fluids; the most fungitoxic of the C7:0 - C18:0 fatty acid series. (Chemical Entities of Biological Interest Ontology, CHEBI_32368)
1,5-bis(2-bromophenyl)penta-1,4-dien-3-one: ELAVL1, PTGS2
formetanate: ACHE, BCHE, HSPA1A, HSPA5, HSPA8, NFE2L2
  A carbamate ester that has formula C11H15N3O2. (Chemical Entities of Biological Interest Ontology, CHEBI_38491)
1-cyclohexyl-4-(3-(5-methoxy-1,2,3,4-tetrahydro-naphthalen-1-yl)-propyl)-piperazine: ABCB1, AKT1, NFKBIA, NOS2
3,8-dihydroxy-6H-dibenzo(b,d)pyran-6-one: CASP3, ESR1, ESR2, JUN, MAP3K1, PPARG
1-phenyl-3-dimethylamino-1,2,3,4-tetrahydronaphthalene: HRH1, TH
SANT-1 compound: CCNE1
bis(2-hydroxybenzylidene)acetone: NOS2, NQO1
geranyl pyrophosphate: HMGCR, RAP1A
AS 19 compound: HTR7
cannabidiol dimethyl ether: CYP1A1
7-methoxy-4-(aminomethyl)coumarin: CYP2D6
heptane-1,7-bis-(dimethyl-3'-phthalimidopropyl)ammonium bromide: CHRM4
7-hydroxy-2-N,N-dipropylaminotetralin: DRD2, DRD3
7-chloro-3-imino-5-methyl-2-azabicyclo(4.1.0)heptane: ALB, IL6, TNF
8,9-dichloro-2,3,4,4a-tetrahydro-1H-pyrazino(1,2-a)quinoxalin-5(6H)-one: KCNH2
4,5-dihydroxy-4,5-dihydrobenzo(a)pyrene: CYP1A1
oxytocin, Thr(4)-Gly(7)-: OXTR
seryl-leucyl-isoleucyl-glycyl--arginyl-leucinamide: CD44, F2RL1
Serotonin Uptake Inhibitors: HTR1A, SLC6A4
ergosta-7,22-dien-5-hydroxy-3,6-dione: CASP3
bis(cysteinato)zincate(lI): MTF1
2-(4,5-dihydro-1,3-thiazol-2-ylthio)-1-(3,4-dihydroxyphenyl)ethanone: TP53, TP73
2-(morpholin-4-yl)benzo(h)chromen-4-one: AKT1, H2AX, PARP1, PRKDC, RAD51
3-tritylthio-L-alanine: KIF11
U 75302: IL10, IL12B, MMP9
Isonicotinic Acids: CD38
2-methylbenz(a)anthracene: AHR
phenylpropylene oxide: GSTM1
3-(2-(N,N-diethyl-N-methylammonium)ethyl)-7-methoxy-4-methylcoumarin: CYP2D6
